# GK

Organism: Homo sapiens
Source: miEAA, miRTarBase mature

microRNAs (2):
- hsa-miR-10b-5p
- hsa-miR-132-3p
